GO term: positive regulation of receptor localization to synapse
Species: Caenorhabditis elegans
Database: Gene Ontology annotations
Description: Any process that activates or increases the frequency, rate or extent of receptor localization to synapse.
Identifier: GO:1902685
Synonyms: positive regulation of receptor localisation to synapse; up regulation of receptor localisation to synapse; up regulation of receptor localization to synapse; up-regulation of receptor localisation to synapse; up-regulation of receptor localization to synapse; upregulation of receptor localisation to synapse
Parent terms: is a positive regulation of biological process; is a regulation of receptor localization to synapse
Regulates: positively regulates receptor localization to synapse
Aspect: biological process
Evidence codes: IMP mutant phenotype

Genes annotated directly (1):
- let-60 (Ras protein let-60): involved in, IMP (has input glr-1; occurs in RMD) PMID:25603799
